Gene set: DG(22:5(7Z,10Z,13Z,16Z,19Z)/22:5(4Z,7Z,10Z,13Z,16Z)/0:0)
Species: Homo sapiens
Database: Harmonizome dataset HMDB Metabolites of Enzymes
Link: http://www.hmdb.ca/metabolites/HMDB07757
Set type: metabolite
Association: protein-metabolite associations by manual literature curation
Measurement: association by literature curation

Genes (120):
ROCK2, DGAT2L6, AGK, PNPLA2, STAC3, VAV2, PLCD4, PRKD2, CHN2, CDC42BPB, DGKB, CHN1, CIT, STAC, PRKCA, PLCH1, PRKCB, STAC2, GAL3ST1, TRPC7, KSR2, MOGAT3, ROCK1, PLCB2, PLEKHM1,
PLEKHM3, PCYT1A, PRKD3, TRPC3, PITPNM1, PNLIPRP3, CDC42BPG, ARHGEF2, PLPP1, PLCB3, DGKI, DAGLB, PLCD3, CDS2, PNLIPRP2, KSR1, UNC13C, UNC13A, PNLIP, DGKE, PNLIPRP1, CEL, PDZD8, PGS1, SGMS1,
AWAT2, RAF1, PLPP2, RASGRP4, PNPLA4, TNS2, ARAF, PRKCI, BRAF, RAPGEF2, LIPF, DGAT1, RASSF1, PLCE1, LIPE, SNTG1, PLCG2, AWAT1, PLCB4, DGKQ, SGMS2, VAV1, PLCH2, DAGLA, PLEKHM1P1,
CHPT1, DGKZ, DEF8, DGKH, RASGRP2, VAV3, LIPG, ARHGAP29, PRKCD, ARHGAP45, CDS1, RASGRP3, PRKD1, MOGAT1, LIPC, DGKK, MYO9A, PLPP3, PLCD1, PRKCQ, LPL, MYO9B, RASGRP1, PRKCG, DGAT2,
RASSF5, PLCZ1, PRKCE, PLCG1, DGKA, PRKCH, GMIP, RACGAP1, UNC13B, AKAP13, CDC42BPA, CDIPT, PNPLA3, DGKD, PLCB1, ARHGEF28, TRPC6, DGKG, PRKCZ, MOGAT2
